Organism: Mus musculus
Source: Mouse Genome Informatics, Mammalian Phenotype annotations of single-gene genotypes

Genes whose perturbation gives this phenotype (2):
- Ank (progressive ankylosis): Ank<ank>/Ank<ank> PMID:7276519
- Bmp5 (bone morphogenetic protein 5): Bmp5<se>/Bmp5<se> PMID:7710253

Further genes annotated to more specific terms (3):
- Foxc1 (forkhead box C1)
- Fstl1 (follistatin-like 1)
- Pitx1 (paired-like homeodomain transcription factor 1)

Phenotype: abnormal sesamoid bone of gastrocnemius morphology
any structural anomaly of the small sesamoid bones situated behind the condyles of the femur
Identifier: MP:0009005
Synonyms: abnormal fabella morphology; medial sesamoid bone of the knee
Parent terms: is a abnormal limb bone morphology
Child terms with annotated genes: absent sesamoid bone of gastrocnemius (3)
